microRNA set: positive regulation of myofibroblast differentiation (GO:1904762)
Species: Rattus norvegicus
Database: miEAA, GO Annotations indirect mature

microRNAs (2):
- rno-miR-7b
- rno-miR-7a-5p
